Drugs and their targets in the Therapeutic Target Database (DSigDB)
Organism: Homo sapiens
Each line gives the genes, then the name.

inhibitor of NOS1 -> CHEMBL185535
inhibitor of NOS1 -> CHEMBL1269105
inhibitor of NOS1 -> 7-bromo-1H-indazole
inhibitor of NOS1 -> 4-Chloro-1H-indazole
inhibitor of NOS1 -> 7-chloro-1H-indazole
inhibitor of NOS1 -> 4-iodo-1H-indazole
inhibitor of NOS1 -> 1-Benzyl-2-methylimidazole
inhibitor of NOS1 -> CHEMBL1269104
inhibitor of NOS1 -> N5-(1-IMINO-3-BUTENYL)-L-ORNITHINE
inhibitor of NOS1 -> 6-bromo-1H-indazole
inhibitor of NOS1, NOS2 -> CHEMBL447832
inhibitor of NOS1, NOS2 -> CHEMBL447183
inhibitor of NOS1, NOS2 -> CHEMBL185919
inhibitor of NOS1, NOS2 -> CHEMBL108788
inhibitor of NOS1, NOS2 -> CHEMBL92475
inhibitor of NOS1, NOS2 -> CHEMBL186091
inhibitor of NOS1, NOS2 -> 4,5,6,7-tetrafluoro-3-methyl-2H-indazole
inhibitor of NOS1, NOS2 -> CHEMBL314727
inhibitor of NOS1, NOS2 -> CHEMBL107413
inhibitor of NOS1, NOS2 -> CHEMBL186142
inhibitor of NOS1, NOS2 -> CHEMBL110789
inhibitor of NOS1, NOS2 -> Azonan-(2Z)-ylideneamine
inhibitor of NOS1, NOS2 -> CHEMBL1269156
inhibitor of NOS1, NOS2 -> CHEMBL105823
inhibitor of NOS1, NOS2 -> CHEMBL365637
inhibitor of NOS1, NOS2 -> CHEMBL89288
inhibitor of NOS1, NOS2 -> CHEMBL360009
inhibitor of NOS1, NOS2 -> CHEMBL89735
inhibitor of NOS1, NOS2 -> CHEMBL185441
inhibitor of NOS1, NOS2 -> CHEMBL108352
inhibitor of NOS1, NOS2 -> CHEMBL108319
inhibitor of NOS1, NOS2 -> CHEMBL6656
inhibitor of NOS1, NOS2 -> CHEMBL330548
inhibitor of NOS1, NOS2 -> CHEMBL89459
inhibitor of NOS1, NOS2 -> CHEMBL186969
inhibitor of NOS1, NOS2 -> ONO-1714
inhibitor of NOS1, NOS2 -> n-pla
inhibitor of NOS1, NOS2 -> CHEMBL363049
inhibitor of NOS1, NOS2 -> CHEMBL105820
inhibitor of NOS1, NOS2 -> Azocan-(2Z)-ylideneamine
